# Adipose-L2-hNeu

Organism: Homo sapiens
Source: Enrichr library Azimuth 2023
Set type: marker genes of a cell type
Resource: https://azimuth.hubmapconsortium.org/

Genes (9):
- CPPED1 (calcineurin like phosphoesterase domain containing 1)
- CSF3R (colony stimulating factor 3 receptor)
- EPHB1 (EPH receptor B1)
- KCNJ15 (potassium inwardly rectifying channel subfamily J member 15)
- LITAF (lipopolysaccharide induced TNF factor)
- LUCAT1 (lung cancer associated transcript 1)
- MYO1F (myosin IF)
- SLC25A37 (solute carrier family 25 member 37)
- SORL1 (sortilin related receptor 1)
